# DIG1

Organism: Saccharomyces cerevisiae
Source: YeastEnrichr library PPI Hubs BioGRID 2018
Set type: interaction partners of the named gene

Genes (71):
- ADY3 (Ady3p)
- BOI1 (Boi1p)
- BOI2 (Boi2p)
- BRE5 (Bre5p)
- BUD14 (protein phosphatase regulator BUD14)
- BZZ1 (Bzz1p)
- CCR4 (CCR4-NOT core exoribonuclease subunit CCR4)
- CDC14 (phosphoprotein phosphatase CDC14)
- CDC25 (Ras family guanine nucleotide exchange factor CDC25)
- CDC28 (cyclin-dependent serine/threonine-protein kinase CDC28)
- CLN1 (cyclin CLN1)
- CLN2 (cyclin CLN2)
- CMR1 (Cmr1p)
- CRM1 (exportin CRM1)
- DIB1 (U4/U6-U5 snRNP complex subunit DIB1)
- DIG1 (Dig1p)
- DIG2 (Dig2p)
- DOA1 (Doa1p)
- DSS4 (guanine nucleotide exchange factor DSS4)
- DVL2
- FPR1 (peptidylprolyl isomerase FPR1)
- FUS3 (mitogen-activated serine/threonine-protein kinase FUS3)
- GCD7 (translation initiation factor eIF2B subunit beta)
- GCN5 (histone acetyltransferase GCN5)
- GTS1 (Gts1p)
- HEK2 (Hek2p)
- HHF1 (histone H4)
- HHF2 (histone H4)
- HHT1 (histone H3)
- HHT2 (histone H3)
- HMLALPHA1 (transcriptional co-activator mating type protein alpha)
- HSP82 (Hsp90 family chaperone HSP82)
- HUA1 (Hua1p)
- HYM1 (Hym1p)
- ISC10 (Isc10p)
- KDX1 (putative protein kinase KDX1)
- KSS1 (mitogen-activated serine/threonine-protein kinase KSS1)
- LSM12 (Lsm12p)
- MHR1 (mitochondrial 54S ribosomal protein mL67 MHR1)
- MRX12 (Mrx12p)
- MUK1 (guanine nucleotide exchange factor MUK1)
- NAB2 (mRNA-binding protein NAB2)
- PBP1 (Pbp1p)
- PDE2 (3',5'-cyclic-nucleotide phosphodiesterase PDE2)
- PEP1 (type I sorting receptor)
- PEX13 (peroxin PEX13)
- PHO4 (phosphate-sensing transcription factor PHO4)
- PHO85 (cyclin-dependent serine/threonine-protein kinase PHO85)
- PUF2 (Puf2p)
- PUF3 (mRNA-binding protein PUF3)
- RBS1 (Rbs1p)
- RPC82 (DNA-directed RNA polymerase III subunit C82)
- RPF2 (rRNA-binding ribosome biosynthesis protein RPF2)
- SAP185 (Sap185p)
- SAP190 (Sap190p)
- SIT4 (type 2A-related serine/threonine-protein phosphatase SIT4)
- SLT2 (mitogen-activated serine/threonine-protein kinase SLT2)
- SP100
- SPT15 (TATA-binding protein)
- SRP1 (karyopherin alpha)
- SSA1 (Hsp70 family ATPase SSA1)
- STE12 (homeodomain family transcription factor STE12)
- SUS1 (Sus1p)
- TAE1 (N-terminal protein methyltransferase)
- TCP1 (chaperonin-containing T-complex alpha subunit TCP1)
- TEC1 (Tec1p)
- TEM1 (Ras family GTPase TEM1)
- UBE2I
- UBP15 (ubiquitin-specific protease UBP15)
- WHI3 (mRNA-binding protein WHI3)
- YDL057W (uncharacterized protein)
